# Indian Childhood Cirrhosis

Organism: Homo sapiens
Source: Harmonizome dataset DisGeNET Gene-Disease Associations
Set type: disease
Association: gene-disease associations curated from genetic association studies
Measurement: genetic association by data aggregation from genome-wide association and other genetic association studies

Genes (64):
ADAM17, ANO1, ATP7B, BAP1, CAT, CCND1, CCR2, CD274, CDX2, CEACAM3, CEACAM5, CEACAM7, CISH, CKAP4, COMMD1, COXFA4L3, CYBA, ERBB2, GEMIN2, HLA-B, HLA-C, HLA-DQB1, HLA-DRB1, IDH1, IDH2,
IGF1, IGF2, IL10, IL1RN, KCTD1, KDR, KIR2DL2, KIR2DL3, KRAS, LPCAT3, MEST, MTHFR, MUC2, MUC5AC, NES, NHERF2, NOTCH1, NRAS, NSD2, NUMB, PAX1, PDCD1, PDXP, PIK3CA, PMEL,
PPFIBP2, PROM1, PSG2, PTPN3, RBM45, SCAF11, SPARC, STIL, TFAP2A, TFPI2, TNF, TP53, WDR20, ZEB2

Link: https://www.disgenet.org/browser/0/1/0/C0268074
